Organism: Homo sapiens
Source: Enrichr library Jensen DISEASES
Set type: genes associated with a disease
Resource: http://diseases.jensenlab.org/

Genes (14):
- AVPR2 (arginine vasopressin receptor 2)
- BMP2 (bone morphogenetic protein 2)
- CAPN15 (calpain 15)
- CD6 (CD6 molecule)
- COL6A1 (collagen type VI alpha 1 chain)
- HSF4 (heat shock transcription factor 4)
- IVD (isovaleryl-CoA dehydrogenase)
- KLK8 (kallikrein related peptidase 8)
- LAPTM4A (lysosomal protein transmembrane 4 alpha)
- NOTCH1 (notch receptor 1)
- OBP2A (odorant binding protein 2A)
- RPL34 (ribosomal protein L34)
- TMTC1 (transmembrane O-mannosyltransferase targeting cadherins 1)
- VASN (vasorin)

Set: Radiculopathy
